Set: intracellular protein transport (GO:0006886)
Species: Caenorhabditis elegans
Database: WormEnrichr library GO Biological Process 2018
Set type: genes annotated to a Gene Ontology biological process

Genes (96):
npp-5 syx-17 rab-14 tag-243 rab-21 F36F2.1 rab-35 syx-16 rbg-3 syx-4 apd-3 vps-16 rab-30 snap-1 Y41C4A.11 tmed-12 npp-13 arf-1 rab-7 npp-11 Y57G11C.22 arc-1 npp-8 rab-19 ran-4
rab-28 rab-8 vps-22 syx-7 syx-5 rab-11.1 nxt-1 copa-1 warf-1 C37C3.12 npp-14 tbc-3 sel-9 vps-26 npp-15 rab-5 tmed-10 npp-3 C52B11.5 rab-33 trak-1 calf-1 xpo-7 tbc-2 tsr-1
rab-39 C26C6.9 ran-5 rab-11.2 tbck-1 sec-61.G rab-3 rab-6.1 Y71F9AR.2 rab-18 rund-1 tmed-1 ran-1 npp-10 npp-7 vps-36 rab-6.2 unc-64 vps-29 npp-2 Y59A8B.8 arf-6 hsp-90 syx-2 rab-1
npp-4 par-5 vps-28 aex-6 sec-31 F54C8.7 C56E6.2 hid-1 snx-17 Y54E10BR.2 vps-25 eat-17 rab-10 tmed-13 vps-35 sar-1 rab-37 syx-3 snx-27 npp-20 arf-5
